embryonic morphogenesis
Danio rerio, Gene Ontology annotations

The process in which anatomical structures are generated and organized during the embryonic phase. The embryonic phase begins with zygote formation. The end of the embryonic phase is organism-specific. For example, it would be at birth for mammals, larval hatching for insects and seed dormancy in plants.

Identifier: GO:0048598
Synonyms: embryonic anatomical structure morphogenesis
Parent terms: is a anatomical structure morphogenesis; part of embryo development
Child terms with annotated genes: lens placode formation (5); auditory receptor cell morphogenesis (8); embryonic heart tube morphogenesis (95); heart rudiment morphogenesis (8); pericardium morphogenesis (1); optic vesicle morphogenesis (4); gastrulation (169); embryonic body morphogenesis (4); morphogenesis of embryonic epithelium (59); midbrain-hindbrain boundary morphogenesis (7); otolith morphogenesis (28); floor plate morphogenesis (9); embryonic appendage morphogenesis (28); inner ear morphogenesis (74); embryonic organ morphogenesis (326); embryonic foregut morphogenesis (1); embryonic neurocranium morphogenesis (22); embryonic viscerocranium morphogenesis (73); semicircular canal morphogenesis (13); invagination involved in gastrulation with mouth forming second (1); epiboly involved in gastrulation with mouth forming second (32); convergent extension involved in gastrulation (73); embryonic retina morphogenesis in camera-type eye (16); olfactory placode morphogenesis (7)
Aspect: biological process
Further genes annotated only to more specific terms: 506
Evidence codes: IBA biological aspect of ancestor; IEA electronic annotation; IMP mutant phenotype

Genes annotated directly (3):
- pak4 (p21 protein (Cdc42/Rac)-activated kinase 4): acts upstream of or within, IMP PMID:23032194
- ybx1 (Y box binding protein 1): involved in, IMP PMID:30135188; IMP PMID:31399345
- ythdf2 (YTH N6-methyladenosine RNA binding protein F2): involved in, IMP PMID:28192787

Genes annotated directly: involved in, IEA (9):
- si:dkeyp-118h3.6 (si:dkeyp-118h3.6)
- jag1b (jagged canonical Notch ligand 1b)
- dlx1a (distal-less homeobox 1a)
- fbn3 (fibrillin 3)
- dlx6a (distal-less homeobox 6a)
- dlx4a (distal-less homeobox 4a)
- prox1a (prospero homeobox 1a)
- dlx4b (distal-less homeobox 4b)
- fbn2 (fibrillin 2)

Genes annotated directly: involved in, IBA (6):
- rock2b (rho-associated, coiled-coil containing protein kinase 2b)
- msx1b (muscle segment homeobox 1b)
- msx2a (muscle segment homeobox 2a)
- msx2b (muscle segment homeobox 2b)
- msx3 (muscle segment homeobox 3)
- rock1 (Rho-associated, coiled-coil containing protein kinase 1)
